Organism: Homo sapiens
Source: singleCellBase
Tissue: Eye

Markers, PMID 32439707 (3):
- KRT5 (keratin 5)
- SFN (stratifin)
- AOP5

Cell type: Epithelial cells, Eye
Papers: Molecular taxonomy of Human ocular outflow tissues defined by single-cell transcriptomics
